# contractures, pterygia, and spondylocarpotarsal fusion syndrome

Organism: Danio rerio
Source: Alliance of Genome Resources disease annotations
Evidence codes: IEA electronic annotation

A syndrome that is characterized by permanently bent fingers, short stature, rocker-bottom or club feet, joints that are bent in a fixed position, union or webbing of the skin between the fingers, and/or webbing of the neck, inside bend of the elbows, back of the knees and armpits.

Associated genes (2):
- chrng (cholinergic receptor, nicotinic, gamma): implicated via orthology, IEA based on CHRNG (Hsa)
- tpm2 (tropomyosin 2 (beta)): implicated via orthology, IEA based on TPM2 (Hsa)

Further genes annotated to more specific terms (1):
- myhz1.2 (myosin, heavy polypeptide 1.2, skeletal muscle)

Identifier: DOID:0080110
Synonyms: Contractures, Pterygia, and Spondylocarpotarsal Fusion Syndromes; Escobar syndrome; EVMPS; familial pterygium syndrome; multiple pterygium syndrome; multiple pterygium syndrome, Escobar type
Parent terms: is a dysostosis; is a syndrome; is a malignant hyperthermia; is a Skin Abnormalities; is a Contracture; is a Multiple Abnormalities
Child terms with annotated genes: contractures, pterygia, and spondylocarpotarsal fusion syndrome 1A (1); contractures, pterygia, and spondylocarpotarsal fusion syndrome 1B (1)
